Organism: Homo sapiens
Source: Harmonizome dataset CTD Gene-Chemical Interactions
Set type: chemical
Association: gene-chemical associations by manual literature curation
Measurement: association by literature curation

Genes (34):
- ACTA2 (actin alpha 2, smooth muscle)
- ALB (albumin)
- APEX1 (apurinic/apyrimidinic endodeoxyribonuclease 1)
- BAX (BCL2 associated X, apoptosis regulator)
- CCL2 (C-C motif chemokine ligand 2)
- CDKN1A (cyclin dependent kinase inhibitor 1A)
- COL1A1 (collagen type I alpha 1 chain)
- CSF2 (colony stimulating factor 2)
- CXCL8 (C-X-C motif chemokine ligand 8)
- CYP2E1 (cytochrome P450 family 2 subfamily E member 1)
- EDN1 (endothelin 1)
- ELANE (elastase, neutrophil expressed)
- EPHX1 (epoxide hydrolase 1)
- GSTA2 (glutathione S-transferase alpha 2)
- HMOX1 (heme oxygenase 1)
- HPSE (heparanase)
- HSPD1 (heat shock protein family D (Hsp60) member 1)
- ICAM1 (intercellular adhesion molecule 1)
- IL1B (interleukin 1 beta)
- IL6 (interleukin 6)
- MAPK3 (mitogen-activated protein kinase 3)
- MUC5AC (mucin 5AC, oligomeric mucus/gel-forming)
- NFKB1 (nuclear factor kappa B subunit 1)
- POLB (DNA polymerase beta)
- PRKCA (protein kinase C alpha)
- PTGS2 (prostaglandin-endoperoxide synthase 2)
- RAF1 (Raf-1 proto-oncogene, serine/threonine kinase)
- RELA (RELA proto-oncogene, NF-kB subunit)
- SRC (SRC proto-oncogene, non-receptor tyrosine kinase)
- TGFA (transforming growth factor alpha)
- TIMP2 (TIMP metallopeptidase inhibitor 2)
- TNF (tumor necrosis factor)
- TNFRSF1A (TNF receptor superfamily member 1A)
- TP53 (tumor protein p53)

Set: 1,3-dimethylthiourea
Link: http://ctdbase.org/detail.go?type=chem&acc=C038983
